D-xylose metabolic process (GO:0042732)
Drosophila melanogaster, FlyEnrichr library GO Biological Process GeneRIF Predicted zscore

Set type: genes predicted for the term from their co-expression with genes already linked to it

Genes (16):
Nek2, N, Tollo, fj, pzg, shg, Axn, wg, Chro, Inx2, ihog, ed, Cap-D2, sdk, fzy, Srrm1
